GNAO1 (Homo sapiens): relations recorded in curated interaction databases

GNAO1 interacts with ABCD3 (IntAct) [PMID 32814053]; ACTA2 (BioGRID) [PMID 33961781]; ACTB (BioGRID) [PMID 33961781]; ADORA1 (HPRD) [PMID 10521440]; ADRA2A (BioGRID/HPRD) [PMID 11732925, 16352729]; ADRA2C (HPRD) [PMID 1349607]; ANLN (BioGRID) [PMID 31586073]; APLP2 (BioGRID) [PMID 11101689]; APP (IntAct) [PMID 23761911]; ARMC1 (IntAct/BioGRID) [PMID 26186194, 28514442]; BAG3 (BioGRID) [PMID 23824909]; CACNA1B (BioGRID/HPRD) [PMID 11395521]; CALR (IntAct) [PMID 32814053]; CAMK2A (BioGRID) [PMID 26344197]; CBX5 (IntAct) [PMID 32814053]; CCR5 (HPRD) [PMID 15251452]; CD69 (IntAct/BioGRID) [PMID 28514442]; CEP63 (IntAct) [PMID 35709258]; CERS2 (BioGRID) [PMID 33961781]; CHMP4B (BioGRID) [PMID 31586073]; CRHR1 (BioGRID/HPRD) [PMID 10598591]; CXCR5 (IntAct) [PMID 15251452]; DCTN2 (IntAct/BioGRID/HPRD) [PMID 16169070]; DGUOK (IntAct/BioGRID) [PMID 26186194, 28514442]; DLST (IntAct) [PMID 32814053].
GNAO1 interacts with DMWD (BioGRID) [PMID 33961781]; DNAAF2 (IntAct/BioGRID) [PMID 26186194, 28514442, 33961781]; DRD3 (BioGRID) [PMID 32505358]; DUSP22 (IntAct/BioGRID) [PMID 28514442]; ECT2 (BioGRID) [PMID 31586073]; FBXL22 (BioGRID) [PMID 33961781]; FFAR2 (HPRD) [PMID 12711604]; FFAR3 (HPRD) [PMID 12711604]; FOXO1 (BioGRID) [PMID 36964488]; GABBR1 (BioGRID) [PMID 17185339]; GJB7 (IntAct/BioGRID) [PMID 28514442, 33961781]; GNA11 (HPRD) [PMID 8552586]; GNA12 (HPRD) [PMID 8552586]; GNA13 (HPRD) [PMID 8552586]; GNAI1 (IntAct/BioGRID/HPRD) [PMID 8552586, 11259487, 12711604, 26186194, 28514442, 33961781]; GNAI2 (IntAct/BioGRID/HPRD) [PMID 8552586, 26186194, 28514442, 33961781]; GNAI3 (IntAct/BioGRID/HPRD) [PMID 8552586, 26186194, 28514442, 33961781]; GNAQ (HPRD) [PMID 8552586]; GNAS (HPRD) [PMID 8552586]; GNAT2 (BioGRID) [PMID 33961781]; GNB1 (IntAct/BioGRID) [PMID 29925951, 32505358, 35271311]; GNG10 (BioGRID) [PMID 33961781]; GNG2 (IntAct/BioGRID) [PMID 29925951, 33961781]; GNG3 (IntAct/BioGRID) [PMID 28514442, 33961781]; GNG8 (BioGRID) [PMID 33961781].
GNAO1 interacts with GPM6A (BioGRID) [PMID 33961781]; GPR35 (BioGRID) [PMID 26186194]; GPSM2 (HPRD) [PMID 12925752]; GRAMD4 (BioGRID) [PMID 33961781]; GRM6 (HPRD) [PMID 11124982]; HADHA (BioGRID) [PMID 31536960]; HAX1 (IntAct/BioGRID) [PMID 26186194, 28514442]; HDAC6 (BioGRID) [PMID 35676659]; HOXB5 (IntAct/BioGRID) [PMID 26186194, 28514442]; HRH4 (HPRD) [PMID 10973974]; HSPA1A (BioGRID) [PMID 32687490]; HSPA1B (BioGRID) [PMID 32687490]; HSPA7 (BioGRID) [PMID 32687490]; HTR1B (IntAct) [PMID 29925951]; HTT (IntAct) [PMID 17500595, 32814053]; JSRP1 (IntAct/BioGRID) [PMID 26186194, 28514442, 33961781]; KIF14 (BioGRID) [PMID 31586073]; KIF20A (BioGRID) [PMID 31586073]; KIFAP3 (IntAct/BioGRID) [PMID 28514442]; KLHL3 (HPRD) [PMID 11259487]; MAPT (IntAct) [PMID 35063084]; MED4 (IntAct/BioGRID) [PMID 25281560]; METTL14 (BioGRID) [PMID 36597993]; MICAL1 (BioGRID) [PMID 33961781]; MMGT1 (BioGRID) [PMID 27342126].
GNAO1 interacts with MYH4 (BioGRID) [PMID 33961781]; NEK7 (IntAct) [PMID 32814053]; NGB (BioGRID/HPRD) [PMID 12860983]; NTRK1 (BioGRID) [PMID 25921289]; NUCB1 (HPRD) [PMID 9647645]; NUFIP1 (IntAct/BioGRID) [PMID 26186194, 28514442, 33961781]; OCRL (IntAct) [PMID 25107275]; OPRD1 (BioGRID/HPRD) [PMID 8393523]; OPRM1 (BioGRID/HPRD) [PMID 8393523]; PCM1 (IntAct/BioGRID) [PMID 26638075]; PDE6G (HPRD) [PMID 15215290]; PDE6H (HPRD) [PMID 15215290]; PI4K2A (BioGRID) [PMID 33961781]; PTPRU (HPRD) [PMID 10196137]; RAB11A (BioGRID) [PMID 35271311]; RET (BioGRID) [PMID 26638075]; RGS1 (HPRD) [PMID 15215290]; RGS10 (HPRD) [PMID 15215290]; RGS14 (HPRD) [PMID 10926822]; RGS16 (BioGRID/HPRD) [PMID 9079700]; RGS19 (BioGRID/HPRD) [PMID 8986788, 10364213]; RGS20 (BioGRID) [PMID 18407463]; RGS4 (BioGRID/HPRD) [PMID 9660808, 10727532]; RGS5 (BioGRID/HPRD) [PMID 9079700, 11253162]; RGS7 (HPRD) [PMID 9572280].
GNAO1 interacts with RGS9 (BioGRID) [PMID 21511947]; RIC8A (BioGRID/HPRD) [PMID 12509430, 33961781]; RPS6KA3 (IntAct) [PMID 32814053]; S1PR5 (HPRD) [PMID 11069896]; SCN8A (HPRD) [PMID 10066808]; SGTB (BioGRID) [PMID 33961781]; SLC16A1 (BioGRID) [PMID 35271311]; SLC30A4 (BioGRID) [PMID 26186194]; SNCA (BioGRID) [PMID 36634849]; SNX1 (BioGRID) [PMID 33961781]; SNX2 (BioGRID) [PMID 33961781]; SNX5 (BioGRID) [PMID 33961781]; SPAG6 (BioGRID) [PMID 33961781]; TFCP2 (BioGRID) [PMID 31501420]; TGFBR2 (IntAct) [PMID 32814053]; TSHR (HPRD) [PMID 8552586, 9099903, 17891229]; VCP (IntAct) [PMID 32814053]; VIRMA (BioGRID) [PMID 29507755]; YAP1 (BioGRID) [PMID 31501420]; ZBTB16 (BioGRID) [PMID 18953495]; ZBTB18 (IntAct) [PMID 35800763].